# lysosomal membrane

Organism: Homo sapiens
Source: Gene Ontology annotations
Aspect: cellular component
Evidence codes: EXP inferred from experiment; HDA high-throughput direct assay; IBA biological aspect of ancestor; IC inferred by curator; IDA direct assay; IEA electronic annotation; IMP mutant phenotype; IPI physical interaction; ISS sequence or structural similarity; NAS non-traceable author statement; TAS traceable author statement

The lipid bilayer surrounding the lysosome and separating its contents from the cell cytoplasm.

Genes annotated directly (340):
- ABCA2: located in, NAS PMID:11309290; EXP PMID:15093135; IDA PMID:15093135; ISS; 1 more
- ABCA3: located in, EXP PMID:16959783; EXP PMID:17574245; EXP PMID:20863830; EXP PMID:24142515; 1 more
- ABCA5: located in, TAS; ISS; IEA
- ABCB6: located in, IDA PMID:22655043; IDA PMID:25627919; IDA PMID:29940187; IDA PMID:31053883; 1 more
- ABCB9: located in, IDA PMID:10748049; EXP PMID:15577206; HDA PMID:17897319; IDA PMID:17977821; 9 more
- ABCC10: located in, HDA PMID:17897319
- ABCD1: located in, IDA PMID:16946495; IEA
- ABCD4 (ATP binding cassette subfamily D member 4): is active in, IDA PMID:33845046 | located in, EXP PMID:22922874; EXP PMID:25535791; IDA PMID:27456980; EXP PMID:28572511; 3 more
- ACP2: located in, EXP PMID:2684640; EXP PMID:3056714; IEA
- ACP3: located in, EXP PMID:17638863; HDA PMID:17897319; IEA
- AHNAK: located in, HDA PMID:17897319
- ANKFY1: located in, HDA PMID:17897319
- ANPEP: located in, HDA PMID:17897319
- ANXA2: located in, IDA PMID:23360953
- ANXA6: located in, IDA PMID:23360953
- AP1B1 (adaptor related protein complex 1 subunit beta 1): located in, NAS PMID:23247405; TAS; IEA
- AP1G1 (adaptor related protein complex 1 subunit gamma 1): located in, NAS PMID:23247405; TAS
- AP1M1: located in, NAS PMID:23247405; TAS
- AP1S1: located in, NAS PMID:23247405; TAS
- AP1S2: located in, NAS PMID:23247405; TAS
- AP1S3: located in, NAS PMID:23247405; TAS
- AP3B1: located in, HDA PMID:17897319
- AP3D1: located in, HDA PMID:17897319
- AP3M1: located in, HDA PMID:17897319
- AP5B1: located in, HDA PMID:17897319
- ARF1: located in, IDA PMID:41293316
- ARF5 (ARF GTPase 5): located in, IDA PMID:41293316; IEA
- ARF6: located in, IDA PMID:41293316
- ARL8A: is active in, IBA | located in, HDA PMID:17897319; ISS; IEA
- ARL8B: colocalizes with, IDA PMID:25898167 | is active in, IDA PMID:27808481; IBA | located in, EXP PMID:16650381; EXP PMID:21802320; IDA PMID:22172677; EXP PMID:28325809; 2 more
- ATG16L1: located in, EXP PMID:29317426; IEA
- ATP10B: located in, IDA PMID:25947375; EXP PMID:32172343; IEA
- ATP11A: located in, HDA PMID:17897319
- ATP11C (ATPase phospholipid transporting 11C (ATP11C blood group)): located in, HDA PMID:17897319
- ATP13A2: located in, HDA PMID:17897319; EXP PMID:21542062; EXP PMID:22186024; EXP PMID:22768177; 7 more
- ATP1A1: located in, IDA PMID:31732153
- ATP1B1: located in, IDA PMID:31732153
- ATP6AP1: is active in, IDA PMID:22053050 | located in, NAS PMID:32001091
- ATP6AP2: located in, EXP PMID:29127204; NAS PMID:32001091; ISS; IEA
- ATP6V0A1: located in, TAS PMID:22982048
- ATP6V0A2: located in, HDA PMID:17897319
- ATP6V0A4: located in, HDA PMID:17897319
- ATP6V0B: located in, NAS PMID:32001091; TAS
- ATP6V0C: is active in, IDA PMID:22053050 | located in, HDA PMID:17897319; NAS PMID:32001091; TAS; IEA
- ATP6V0D1: is active in, IDA PMID:22053050; IBA | located in, HDA PMID:17897319; TAS; IEA
- ATP6V0D2 (ATPase H+ transporting V0 subunit d2): is active in, IBA | located in, TAS
- ATP6V1A: is active in, IDA PMID:22053050; IBA | located in, HDA PMID:17897319; NAS PMID:32001091; IEA
- ATP6V1B2: located in, HDA PMID:17897319
- ATP6V1C1: located in, HDA PMID:17897319
- ATP6V1C2: located in, HDA PMID:17897319
- ATP6V1D: is active in, IDA PMID:22053050 | located in, HDA PMID:17897319; NAS PMID:32001091; IEA
- ATP6V1E1: is active in, IDA PMID:22053050 | located in, HDA PMID:17897319; IEA
- ATP6V1F: located in, NAS PMID:32001091
- ATP6V1G1: located in, HDA PMID:17897319; IEA
- ATP6V1H: located in, HDA PMID:17897319; NAS PMID:32001091
- ATRAID: located in, IDA PMID:29745899; IEA | part of, IEA
- ATXN3: is active in, IDA PMID:33157014 | located in, IEA
- BLOC1S1 (biogenesis of lysosomal organelles complex 1 subunit 1): located in, TAS; IEA
- BORCS5 (BLOC-1 related complex subunit 5): located in, EXP PMID:25898167; IEA
- CD1B: located in, EXP PMID:10899914; EXP PMID:10981968; EXP PMID:14716313; IEA
- CD1D: located in, EXP PMID:17475845; EXP PMID:9973405; IEA
- CD63: located in, HDA PMID:17897319; EXP PMID:19640571; TAS PMID:1993697; IDA PMID:22431521; 2 more
- CD68: is active in, IBA | located in, IEA
- CDIP1: located in, EXP PMID:27582497; IEA
- CHMP1A: located in, IDA PMID:17984323; IEA
- CHMP1B: located in, IDA PMID:17984323; IEA
- CHMP2A: located in, IDA PMID:17984323; IEA
- CHMP2B: located in, IDA PMID:17984323; IEA
- CHMP3: located in, IDA PMID:17984323; IEA
- CHMP4A: located in, IDA PMID:17984323; IEA
- CHMP4B (charged multivesicular body protein 4B): located in, IDA PMID:17984323; IEA
- CHMP4C: located in, IDA PMID:17984323; IEA
- CHMP5 (charged multivesicular body protein 5): located in, IDA PMID:17984323; IEA
- CHMP6: located in, IDA PMID:17984323; IEA
- CHMP7: located in, IDA PMID:17984323; IEA
- CLCN4: is active in, IBA | located in, IDA PMID:28972156; IEA
- CLCN5 (Cl-/H+ antiporter 5): is active in, IBA | located in, HDA PMID:17897319
- CLCN6: is active in, IBA | located in, HDA PMID:17897319
- CLCN7 (Cl-/H+ antiporter 7): is active in, IBA | located in, HDA PMID:17897319; EXP PMID:18449189; IDA PMID:21527911; TAS; 1 more
- CLEC10A: located in, EXP PMID:17616966; IEA
- CLN3 (CLN3 lysosomal/endosomal transmembrane protein, battenin): located in, IDA PMID:10332042; EXP PMID:14644441; EXP PMID:15471887; IMP PMID:15598649; 5 more
- CLN5: is active in, IBA | located in, IDA PMID:12134079
- COL6A1: located in, HDA PMID:17897319
- CP: located in, HDA PMID:17897319
- CTNS: is active in, IBA | located in, IDA PMID:11150305; IDA PMID:11689434; IDA PMID:15128704; HDA PMID:17897319; 8 more
- CTSD: located in, IDA PMID:17188016
- CYB561A3 (cytochrome b561 family member A3): is active in, IBA | located in, HDA PMID:17897319; ISS; IEA
- DAGLB: located in, HDA PMID:17897319
- DEPDC5: is active in, IDA PMID:28199306; IBA | located in, HDA PMID:17897319; NAS PMID:23723238; TAS; IEA
- DEPTOR: is active in, IDA PMID:25936805 | located in, IEA
- DNAJC13 (DnaJ heat shock protein family (Hsp40) member C13): located in, HDA PMID:17897319
- DNAJC5: located in, HDA PMID:17897319
- DPP4: located in, HDA PMID:17897319
- DTX3L: located in, EXP PMID:24790097; IEA
- ECE1: located in, HDA PMID:17897319
- EGF: located in, HDA PMID:17897319
- ELAPOR1: located in, EXP PMID:21072319; IEA
- ENPEP: located in, HDA PMID:17897319
- ENPP1: located in, HDA PMID:17897319
- ENTPD4: located in, EXP PMID:10393803; IEA
- FCMR: located in, IDA PMID:21908732; IEA
- FFAR4: located in, EXP PMID:22282525; IDA PMID:22282525; IEA
- FLCN: located in, IDA PMID:24081491; IDA PMID:24095279; IDA PMID:27113757; IDA PMID:29848618; 2 more
- FLOT1: located in, HDA PMID:17897319
- FNIP1: located in, IDA PMID:24081491; IDA PMID:29848618; IEA
- GAA: located in, HDA PMID:17897319; IEA
- GBA1: located in, IDA PMID:17187079; HDA PMID:17897319; IPI PMID:40159502; TAS; 2 more
- GDAP2: located in, HDA PMID:17897319
- GIMAP5: located in, EXP PMID:21487483; EXP PMID:29382851; IEA
- GNA11 (G protein subunit alpha 11): located in, HDA PMID:17897319
- GNAI1: located in, HDA PMID:17897319
- GNAI3: located in, HDA PMID:17897319
- GNAQ (G protein subunit alpha q): located in, HDA PMID:17897319
- GNB1: located in, HDA PMID:17897319
- GNB2 (G protein subunit beta 2): located in, HDA PMID:17897319
- GNB4: located in, HDA PMID:17897319
- GPLD1: located in, HDA PMID:17897319
- GPR137: is active in, IBA | located in, IDA PMID:31036939; IEA
- GPR137B: is active in, IBA | located in, IDA PMID:31036939; IEA
- GPR137C: is active in, IBA | located in, IDA PMID:31036939; IEA
- GPR143: located in, EXP PMID:16524428; IDA PMID:16621890; IEA
- GPR155: is active in, IDA PMID:36007018 | located in, IEA
- GRN: located in, IDA PMID:21092856
- HGSNAT (heparan-alpha-glucosaminide N-acetyltransferase): is active in, IBA | located in, HDA PMID:17897319; IDA PMID:19823584; IDA PMID:20650889; TAS; 1 more
- HLA-DMA: is active in, IBA | located in, IDA PMID:9075930; TAS; IEA
- HLA-DMB: is active in, IBA | located in, IDA PMID:9075930; TAS; IEA
- HLA-DRA (major histocompatibility complex, class II, DR alpha): is active in, IBA | located in, IDA PMID:18305173; IDA PMID:9075930; TAS; IEA
- HLA-DRB1: is active in, IBA | located in, IDA PMID:18305173; IDA PMID:9075930; TAS; IEA
- HLA-DRB3: is active in, IBA | located in, IDA PMID:18305173; TAS; IEA
- HLA-DRB4 (major histocompatibility complex, class II, DR beta 4): is active in, IBA | located in, IDA PMID:18305173; TAS; IEA
- HLA-DRB5: is active in, IBA | located in, IDA PMID:18305173; TAS; IEA
- HLA-F: located in, IDA PMID:23851683; IEA
- HPS6: is active in, IBA | located in, IDA PMID:25189619; IEA
- HSPA8: is active in, IDA PMID:11559757 | located in, ISS; IEA
- IFITM1: located in, IDA PMID:26354436; IEA
- IFITM2: located in, IDA PMID:26354436; IEA
- IFITM3: located in, EXP PMID:22046135; IDA PMID:26354436; EXP PMID:33270927; IEA
- IRGM: is active in, ISS | located in, ISS; IEA
- ITFG2: located in, IDA PMID:28199306; NAS PMID:28199306; TAS; IEA
- KCNK6: located in, IDA PMID:28381826; IEA
- KICS2: located in, NAS PMID:28199306; TAS; IEA
- KIF5B (kinesin family member 5B): located in, EXP PMID:22172677; EXP PMID:24088571; IEA
- KLC2: located in, EXP PMID:22172677; IEA
- KPTN: located in, NAS PMID:28199306; TAS; IEA
- LAMP1: is active in, IDA PMID:16176980; IBA | located in, EXP PMID:17897319; ISS; IEA
- LAMP2: is active in, IDA PMID:11082038; IBA | located in, IDA PMID:15297306; HDA PMID:17897319; EXP PMID:18644871; IDA PMID:21896273; 2 more
- LAMP3: is active in, IBA | located in, EXP PMID:21930964; TAS PMID:9721848; EXP PMID:9768752; IEA
- LAMTOR1: is active in, IDA PMID:29158492; IBA; IEA | located in, EXP PMID:20544018; NAS PMID:22980980; EXP PMID:32686708; TAS; 1 more
- LAMTOR2: is active in, IDA PMID:29158492 | located in, HDA PMID:17897319; NAS PMID:22980980; TAS; IEA
- LAMTOR3: is active in, IDA PMID:29158492 | located in, NAS PMID:22980980; TAS
- LAMTOR4: is active in, IDA PMID:29158492 | located in, NAS PMID:22980980; TAS
- LAMTOR5: is active in, IDA PMID:29158492 | located in, NAS PMID:22980980; TAS
- LAPTM4A: is active in, IBA | located in, IDA PMID:22096579
- LAPTM4B: is active in, IBA | located in, IDA PMID:21224396; IDA PMID:22096579; IEA
- LAPTM5: is active in, IBA | located in, IDA (part of dendritic cell) PMID:17116753; IEA
- LITAF: located in, IDA PMID:11274176; EXP PMID:27582497; IEA
- LMBRD1: is active in, IBA | located in, EXP PMID:19136951; IDA PMID:27456980; EXP PMID:28572511; EXP PMID:33845046; 2 more
- LNPEP: located in, HDA PMID:17897319
- LRP1 (LDL receptor related protein 1): located in, HDA PMID:17897319
- LRP2: located in, HDA PMID:17897319
- LRRC8A: located in, IDA PMID:33139539; IEA
- LRRC8E: located in, IDA PMID:33139539; IEA
- MAPKAP1: located in, EXP PMID:31130364; IEA
- MARCHF1: located in, EXP PMID:14722266; ISS; IEA
- MARCHF2: located in, EXP PMID:14722266; IEA
- MARCHF8: located in, EXP PMID:14722266; IEA
- MARCHF9: located in, EXP PMID:17174307; IEA
- MCOLN1: is active in, IDA PMID:25720963; IBA | located in, EXP PMID:12459486; HDA PMID:17897319; EXP PMID:21224396; EXP PMID:25733853; 1 more
- MCOLN2: located in, EXP PMID:17662026; IEA
- MCOLN3: is active in, IBA | located in, EXP PMID:19522758; IEA
- MEAK7: located in, HDA PMID:17897319; IDA PMID:29750193
- MFSD1: is active in, IDA PMID:38507452; IEA | located in, IEA
- MFSD12: located in, HDA PMID:17897319; EXP PMID:29025994; EXP PMID:33208952; EXP PMID:37751742; 1 more
- MFSD8: is active in, IBA | located in, HDA PMID:17897319; IDA PMID:34910516; IEA
- MIOS: located in, HDA PMID:17897319; IDA PMID:28199306; TAS; IEA
- MITF: located in, IDA PMID:23401004; IDA PMID:36608670; IEA
- MLST8: located in, EXP PMID:31601764; IEA
- MROH1: is active in, IDA PMID:38538795 | located in, IEA
- MTOR: is active in, IDA PMID:31112131; IDA PMID:31601764; IDA PMID:38006878 | located in, HDA PMID:17897319; EXP PMID:18497260; EXP PMID:20381137; EXP PMID:29750193; 3 more
- MYL11: located in, HDA PMID:17897319
- MYO7A: located in, IDA PMID:16001398
- NAPG: located in, HDA PMID:17897319
- NCSTN: located in, HDA PMID:17897319; IEA
- NEU1: located in, IDA PMID:27917893; IEA
- NEU3: located in, IDA PMID:26251452; IEA
- NPC1: located in, HDA PMID:17897319; IMP PMID:27378690; IDA PMID:28784760; IDA PMID:9927649; 2 more
- NPRL2: is active in, IDA PMID:28199306 | located in, NAS PMID:23723238; TAS; IEA
- NPRL3: is active in, IDA PMID:28199306 | located in, NAS PMID:23723238; TAS; IEA
- NSF: located in, HDA PMID:17897319
- OCA2: located in, IDA PMID:19116314
- OCLN: located in, IDA (part of pericyte) PMID:28718701
- OSBPL10 (oxysterol binding protein like 10): located in, IDA PMID:36853333; IEA
- OSBPL11: located in, IDA PMID:36071159; IEA
- OSBPL9: located in, IDA PMID:36071159; IDA PMID:36853333; IEA
- OSTM1: located in, IDA PMID:21527911; TAS; IEA
- P2RX4: located in, HDA PMID:17897319; EXP PMID:24817123; IDA PMID:9016352; IEA
- PGAP6: located in, HDA PMID:17897319; EXP PMID:21752829; IEA
- PI4K2A: located in, HDA PMID:17897319
- PIP4P1: is active in, IBA | located in, IDA PMID:16365287; IDA PMID:29146937; IEA
- PIP4P2: is active in, IBA | located in, IDA PMID:16365287; IEA
- PLD1: located in, HDA PMID:17897319
- PLEKHF1 (pleckstrin homology and FYVE domain containing 1): located in, IC PMID:22115783
- PLEKHM1 (pleckstrin homology and RUN domain containing M1): located in, EXP PMID:25498145; EXP PMID:25500191; EXP PMID:28325809; IEA
- PLEKHM2: located in, IDA PMID:22172677; IEA
- PPT1: is active in, IDA PMID:14716310
- PRMT1: is active in, IDA PMID:38006878 | located in, IEA
- PSEN2: located in, EXP PMID:27293189; IEA
- RAB14: located in, HDA PMID:17897319
- RAB2A: located in, HDA PMID:17897319
- RAB39A: located in, EXP PMID:24349490; IDA PMID:37821429; IEA
- RAB44: located in, IDA PMID:33641252; IEA
- RAB5C: located in, HDA PMID:17897319
- RAB7A: is active in, IDA PMID:38538795 | located in, EXP PMID:12944476; EXP PMID:20028791; TAS; IEA
- RDH14: located in, HDA PMID:17897319
- RHEB: is active in, IDA PMID:24529379; IDA PMID:33157014 | located in, EXP PMID:25816988; TAS; IEA
- RICTOR: located in, EXP PMID:31130364; IEA
- RILP: located in, NAS PMID:11179213; EXP PMID:12944476; EXP PMID:14668488; TAS; 1 more
- RMC1: located in, HDA PMID:17897319; IEA
- RNASEK: located in, NAS PMID:32001091
- RNF13: is active in, IBA | located in, HDA PMID:17897319; ISS; IEA
- RNF152: is active in, IBA | located in, IDA PMID:25936802; TAS; IEA
- RNF167: is active in, IDA PMID:27808481; IDA PMID:35114100 | located in, EXP PMID:16314844; EXP PMID:32409562; IEA
- RPTOR: is active in, IDA PMID:31601764 | located in, HDA PMID:17897319; EXP PMID:31601708; IEA
- RRAGA: is active in, IDA PMID:31601708; IDA PMID:31601764 | located in, HDA PMID:17897319; EXP PMID:20381137; EXP PMID:28935770; EXP PMID:29158492; 2 more
- RRAGB: located in, HDA PMID:17897319; EXP PMID:20381137; IEA
- RRAGC: is active in, IDA PMID:31601708; IDA PMID:31601764; IDA PMID:36608670 | located in, EXP PMID:20381137; EXP PMID:28935770; IEA
- RRAGD: located in, EXP PMID:20381137; IEA
- SAR1A: is active in, IDA PMID:34290409 | located in, IEA
- SAR1B: is active in, IDA PMID:34290409 | located in, IEA
- SCARB1: located in, HDA PMID:17897319
- SCARB2: is active in, IBA | located in, TAS PMID:12356916; HDA PMID:17897319; TAS PMID:25202012; IPI PMID:40159502; 2 more
- SEC13: located in, IDA PMID:28199306; TAS; IEA
- SEC22B: located in, NAS PMID:25686604
- SEH1L: located in, IDA PMID:28199306; TAS; IEA
- SESN2: is active in, IDA PMID:15105503
- SIDT2 (SID1 transmembrane family member 2): located in, IDA PMID:17897319; EXP PMID:28277980; IEA
- SLC11A2: is active in, IBA | located in, IDA PMID:10751401; EXP PMID:12475959; HDA PMID:17897319; IEA
- SLC12A4: located in, HDA PMID:17897319
- SLC12A9: located in, EXP PMID:38334070; IEA
- SLC15A3: is active in, IBA | located in, HDA PMID:17897319; TAS; IEA
- SLC15A4: located in, IDA PMID:25238095; IDA PMID:29224352; IPI PMID:37863913; TAS; 1 more
- SLC17A5 (solute carrier family 17 member 5): is active in, IMP PMID:10581036; IEA | located in, TAS PMID:10581036; EXP PMID:15510212; HDA PMID:17897319; EXP PMID:22778404; 3 more
- SLC17A9: is active in, ISS; IEA | located in, ISS; IEA
- SLC26A11: located in, IDA PMID:20957757; IEA
- SLC29A3: located in, IDA PMID:15701636; HDA PMID:17897319; IDA PMID:17897319; TAS; 1 more
- SLC2A6: located in, IDA PMID:30431159; IEA
- SLC2A8 (solute carrier family 2 member 8): located in, HDA PMID:17897319
- SLC30A10 (solute carrier family 30 member 10): located in, IDA PMID:26728129; NAS PMID:26728129
- SLC30A2: located in, HDA PMID:17897319; IDA PMID:25657003; IDA PMID:25808614; NAS PMID:26728129; 2 more
- SLC30A3: located in, EXP PMID:17349999; IDA PMID:26728129; IEA
- SLC30A4: located in, IDA PMID:25657003; NAS PMID:26728129; IEA
- SLC31A2: located in, IDA PMID:17617060; IEA
- SLC35F6: located in, HDA PMID:17897319; IDA PMID:20957757; IEA
- SLC36A1: located in, HDA PMID:17897319; IEA
- SLC37A3 (solute carrier family 37 member 3): located in, IDA PMID:29745899; IEA
- SLC38A7: located in, EXP PMID:28416685; IDA PMID:35561222; IEA
- SLC38A9 (solute carrier family 38 member 9): is active in, IBA | located in, EXP PMID:25561175; EXP PMID:25567906; IMP PMID:29053970; IDA PMID:30956113; 2 more
- SLC39A14 (solute carrier family 39 member 14): located in, IDA PMID:20682781; IEA
- SLC39A8: located in, EXP PMID:12504855; IDA PMID:18390834; IDA PMID:19401385; IEA
- SLC3A2: located in, EXP PMID:25998567; EXP PMID:40280132; IEA
- SLC44A2: located in, HDA PMID:17897319
- SLC45A1: is active in, IDA PMID:41576950 | located in, IEA
- SLC46A3: is active in, IBA; IEA | located in, IMP PMID:26631267; EXP PMID:35862544; EXP PMID:36741448; IEA
- SLC48A1: is active in, IBA | located in, IDA PMID:18418376; EXP PMID:23395172; IEA
- SLC49A4 (solute carrier family 49 member 4): located in, EXP PMID:21692750; IDA PMID:36456177; IEA
- SLC66A1: is active in, IBA | located in, IDA PMID:22822152; IDA PMID:34344826; TAS; IEA
- SLC7A11: is active in, IDA PMID:40280132 | located in, IEA
- SLC7A14: located in, EXP PMID:22787143; EXP PMID:24670872; ISS; IEA
- SLC7A5: located in, EXP PMID:25998567; IEA
- SNAP29: located in, NAS PMID:25686604
- SNAP47: located in, NAS PMID:25686604
- SNX14: located in, EXP PMID:25848753; IEA
- SPAAR: located in, IDA PMID:28024296; IEA
- SPAG9: located in, IDA PMID:29146937; IEA
- SPG11: located in, HDA PMID:17897319
- SPHK2: located in, HDA PMID:17897319; IEA
- SPNS1: located in, HDA PMID:17897319; IEA
- SPPL2A: is active in, IBA | located in, HDA PMID:17897319; ISS; IEA
- SPPL2B: is active in, IBA | located in, IDA PMID:15998642; IEA
- STARD3: located in, HDA PMID:17897319
- STARD3NL (STARD3 N-terminal like): located in, HDA PMID:17897319
- STK11IP (serine/threonine kinase 11 interacting protein): located in, HDA PMID:17897319
- STX17: located in, NAS PMID:25686604
- STX4: located in, NAS PMID:25686604
- STX7: located in, HDA PMID:17897319
- SVIP: located in, EXP PMID:35042898; IEA
- SZT2: is active in, IBA | located in, NAS PMID:28199306; IDA PMID:28199315; TAS; IEA
- TAB2: located in, EXP PMID:24434549; IEA
- TASL: located in, EXP PMID:31092820; EXP PMID:32433612; IPI PMID:37863913; IEA
- TBC1D7: is active in, IDA PMID:24529379 | located in, IEA
- TCIRG1: located in, HDA PMID:17897319; NAS PMID:32001091; TAS
- TECPR1: is active in, IBA | located in, IDA PMID:22342342; IDA PMID:37409525; IEA
- TFE3 (transcription factor binding to IGHM enhancer 3): located in, IDA PMID:24448649; IDA PMID:36608670; IEA
- TFEB: located in, IDA PMID:22343943; IDA PMID:22692423; IDA PMID:23401004; IDA PMID:32612235; 3 more
- TLR3: located in, HDA PMID:17897319
- TLR7: is active in, IDA PMID:12738885
- TM4SF5: located in, IDA PMID:30956113; IEA
- TMBIM1: located in, IDA PMID:16607040; HDA PMID:17897319; IEA
- TMEM106B: is active in, IBA | located in, EXP PMID:22511793; IDA PMID:24357581; EXP PMID:25066864; EXP PMID:37421949; 1 more
- TMEM150C: located in, TAS PMID:25608530; IEA
- TMEM163: located in, EXP PMID:25130899; IEA
- TMEM165: located in, IDA PMID:23575229
- TMEM175: is active in, IDA PMID:35750034 | located in, HDA PMID:17897319; EXP PMID:26317472; EXP PMID:31261387; EXP PMID:31658403; 2 more
- TMEM192: is active in, IBA | located in, EXP PMID:17897319; IDA PMID:20370317; IEA
- TMEM45B (transmembrane protein 45B): located in, EXP PMID:35938871; IEA
- TMEM63A: is active in, IEA | located in, HDA PMID:17897319; IDA PMID:20957757; IDA PMID:38127458; IDA PMID:39716028; 1 more
- TMEM63B: located in, IDA PMID:39716028; IEA
- TMEM63C: located in, IDA PMID:39716028
- TMEM9: located in, EXP PMID:12359240; IDA PMID:30374053; IEA
- TMEM9B: located in, IDA PMID:18541524; IEA
- TPCN1: is active in, IBA | located in, IDA PMID:19620632; IDA PMID:23063126; EXP PMID:25722412; TAS; 1 more
- TPCN2: is active in, IBA | located in, IDA PMID:19387438; IDA PMID:19620632; IDA PMID:20880839; IDA PMID:23063126; 4 more
- TRIM23: is active in, IBA | located in, IDA PMID:9671726; IEA
- TSC1: is active in, IDA PMID:24529379 | located in, IEA
- TSC2: is active in, IDA PMID:24529379 | located in, EXP PMID:25816988; IEA
- UBA1: colocalizes with, IDA PMID:1376922
- UBA52: located in, HDA PMID:17897319
- UBXN6: located in, IDA PMID:21822278; EXP PMID:27753622; IEA
- VAMP7: is active in, IBA | located in, HDA PMID:17897319; NAS PMID:25686604; TAS; IEA; 1 more
- VAMP8: located in, IDA PMID:23217709; NAS PMID:25686604; IEA
- VASN: located in, HDA PMID:17897319
- VOPP1: located in, EXP PMID:30285739; IEA
- VPS11: is active in, IDA PMID:37821429 | located in, EXP PMID:11382755; HDA PMID:17897319; EXP PMID:21802320; IEA
- VPS13A: located in, IDA PMID:30709847; IEA
- VPS13B: located in, EXP PMID:25492866; IEA
- VPS13C: located in, EXP PMID:30093493; IEA
- VPS16: is active in, IDA PMID:37821429; IBA | located in, HDA PMID:17897319; EXP PMID:21802320; IEA
- VPS18: is active in, IDA PMID:37821429 | located in, EXP PMID:11382755; HDA PMID:17897319; EXP PMID:21802320; IEA
- VPS33A: is active in, IDA PMID:37821429 | located in, HDA PMID:17897319; IEA
- VPS33B: located in, EXP PMID:15052268; IEA
- VPS35: located in, HDA PMID:17897319
- VPS39: is active in, IDA PMID:37821429 | located in, EXP PMID:11448994; HDA PMID:17897319; IDA PMID:23167963; IEA
- VPS41: is active in, IDA PMID:37821429 | located in, HDA PMID:17897319; EXP PMID:21802320; IDA PMID:23167963; EXP PMID:23322049; 3 more
- VTI1B: located in, IDA PMID:18033301; IDA PMID:23217709; IEA
- WDR11: located in, HDA PMID:17897319
- WDR24: located in, IDA PMID:28199306; TAS; IEA
- WDR41: located in, HDA PMID:17897319
- WDR59: located in, IDA PMID:28199306; TAS; IEA
- WDR81: located in, IDA PMID:27126989; IEA
- ZFYVE26: located in, HDA PMID:17897319

Genes annotated directly: is active in, IBA (7):
- B2M (beta-2-microglobulin)
- HPS4 (HPS4 biogenesis of lysosomal organelles complex 3 subunit 2)
- LAMP5 (lysosome associated membrane protein 5)
- SLC66A1LP (solute carrier family 66 member 1 like, pseudogene)
- SPPL2C (signal peptide peptidase like 2C)
- TMEM106A (transmembrane protein 106A)
- TMEM44 (transmembrane protein 44)

Genes annotated directly: located in, IEA (32):
SORT1 TM9SF1 CD164 GLMP PSEN1 SNAPIN CLEC16A CCZ1B TMEM74 HPSE AP5M1 STING1 BORCS7 BORCS8 ZNRF2 BORCS6 EVA1A DRAM2 FNIP2 AP5S1 TMEM59 AP2B1 BLOC1S2 M6PR MMD
BRI3 DRAM1 ITM2C KXD1 TSPAN1 CCZ1 CHMP4BP1

Genes annotated directly: located in, TAS (16):
AP1M2, AP2M1, ARRB1, ATP6V0E1, ATP6V0E2, CD74, CDH1, CFTR, CSF3R, DAB2, GOPC, LYN, MYO6, PCSK9, PSAP, VLDLR

Genes annotated directly: located in, ISS; IEA (16):
ABHD6, CUBN, LRBA, MINAR2, MREG, PLA2G4E, PLAAT3, RAB12, RNF183, SLC36A4, SYT11, SYT7, TM4SF19, TMEM203, TRAF3IP3, TRPM2

Genes annotated directly: is active in, IBA | located in, TAS; IEA (8):
- HLA-DOA (major histocompatibility complex, class II, DO alpha)
- HLA-DOB (major histocompatibility complex, class II, DO beta)
- HLA-DPA1 (major histocompatibility complex, class II, DP alpha 1)
- HLA-DPB1 (major histocompatibility complex, class II, DP beta 1)
- HLA-DQA1 (major histocompatibility complex, class II, DQ alpha 1)
- HLA-DQA2 (major histocompatibility complex, class II, DQ alpha 2)
- HLA-DQB1 (major histocompatibility complex, class II, DQ beta 1)
- HLA-DQB2 (major histocompatibility complex, class II, DQ beta 2)

Genes annotated directly: is active in, IBA | located in, ISS; IEA (4):
SLC11A1, TMEM79, CLCN3, TM6SF1

Shown not to apply (1):
- STX17 : located in, IDA PMID:10930465

Complexes and other annotated entities (22):
- CLCN7-OSTM1 chloride channel complex: located in, IDA PMID:21527911
- ESCRT-III complex: located in, IDA PMID:17984323
- GATOR1 complex: located in, NAS PMID:23723238
- GBA1-SCARB2, lysosomal trafficking complex: located in, IPI PMID:40159502
- KICSTOR complex: located in, NAS PMID:28199306
- OSBPL9 (oxysterol binding protein like 9): located in, IDA PMID:36071159; IDA PMID:36853333; IEA
- Ragulator complex: located in, NAS PMID:22980980
- SNARE complex STX17-SNAP29-VAMP7: located in, NAS PMID:25686604
- SNARE complex STX17-SNAP29-VAMP8: located in, NAS PMID:25686604
- SNARE complex STX17-SNAP47-VAMP7: located in, NAS PMID:25686604
- SNARE complex STX17-SNAP47-VAMP8: located in, NAS PMID:25686604
- SNARE complex STX4-SNAP29-SEC22b: located in, NAS PMID:25686604
- TASL-SLC15A4, endolysosomal TLR signalling complex: located in, IPI PMID:37863913
- Ubiquitous AP-1 Adaptor complex, sigma1a variant: located in, NAS PMID:23247405
- Ubiquitous AP-1 Adaptor complex, sigma1b variant: located in, NAS PMID:23247405
- Ubiquitous AP-1 Adaptor complex, sigma1c variant: located in, NAS PMID:23247405
- Vacuolar proton translocating ATPase complex, ATP6V0A3 variant: located in, NAS PMID:32001091
- ZNT2 proton-coupled zinc antiporter homodimer: located in, IDA PMID:25657003
- ZNT2-ZNT10 proton-coupled zinc antiporter complex: located in, NAS PMID:26728129
- ZNT2-ZNT4 proton-coupled zinc antiporter complex: located in, IDA PMID:25657003
- ZNT3-ZNT10 proton-coupled zinc antiporter complex: located in, IDA PMID:26728129
- ZNT4-ZNT10 proton-coupled zinc antiporter complex: located in, NAS PMID:26728129

Further genes annotated to more specific terms (56):
- EEF1A1 (eukaryotic translation elongation factor 1 alpha 1)
- AP2A2 (adaptor related protein complex 2 subunit alpha 2)
- HLA-H (major histocompatibility complex, class I, H (pseudogene))
- EEF1A2 (eukaryotic translation elongation factor 1 alpha 2)
- LPCAT1 (lysophosphatidylcholine acyltransferase 1)
- RAB3D (RAB3D, member RAS oncogene family)
- NKG7 (natural killer cell granule protein 7)
- MAGT1 (magnesium transporter 1)
- C3AR1 (complement C3a receptor 1)
- STXBP2 (syntaxin binding protein 2)
- ATP11B (ATPase phospholipid transporting 11B (putative))
- CDC50A (cell division cycle 50 P4-ATPase accessory subunit A)
- SYNGR1 (synaptogyrin 1)
- SLCO4C1 (solute carrier organic anion transporter family member 4C1)
- STOM (stomatin)
- ABCA13 (ATP binding cassette subfamily A member 13)
- CPNE1 (copine 1)
- CEACAM6 (CEA cell adhesion molecule 6)
- VAPA (VAMP associated protein A)
- NFAM1 (NFAT activating protein with ITAM motif 1)
- ATP8A1 (ATPase phospholipid transporting 8A1)
- GFAP (glial fibrillary acidic protein)
- CKAP4 (cytoskeleton associated protein 4)
- MANBA (mannosidase beta)
- GLIPR1 (GLI pathogenesis related 1)
- FPR1 (formyl peptide receptor 1)
- PIGR (polymeric immunoglobulin receptor)
- CEACAM8 (CEA cell adhesion molecule 8)
- RAB39B (RAB39B, member RAS oncogene family)
- TLR8 (toll like receptor 8)
- CTSA (cathepsin A)
- CLTC (clathrin heavy chain)
- MPEG1 (macrophage expressed 1)
- IRAG2 (inositol 1,4,5-triphosphate receptor associated 2)
- RAP1B (RAP1B, member of RAS oncogene family)
- RAB37 (RAB37, member RAS oncogene family)
- B4GALT1 (beta-1,4-galactosyltransferase 1)
- AZU1 (azurocidin 1)
- AP2A1 (adaptor related protein complex 2 subunit alpha 1)
- LDLR (low density lipoprotein receptor)
- PRCP (prolylcarboxypeptidase)
- CPNE3 (copine 3)
- RAB30 (RAB30, member RAS oncogene family)
- TOM1 (target of myb1 membrane trafficking protein)
- DDOST (dolichyl-diphosphooligosaccharide--protein glycosyltransferase non-catalytic subunit)
- CMTM6 (CKLF like MARVEL transmembrane domain containing 6)
- LITAFD (LITAF domain containing)
- CLTA (clathrin light chain A)
- TMEM179B (transmembrane protein 179B)
- AP2S1 (adaptor related protein complex 2 subunit sigma 1)
- NDUFC2 (NADH:ubiquinone oxidoreductase subunit C2)
- MGST1 (microsomal glutathione S-transferase 1)
- VNN1 (vanin 1)
- BST2 (bone marrow stromal cell antigen 2)
- TLR9 (toll like receptor 9)
- SURF4 (surfeit 4)

Identifier: GO:0005765
Synonyms: lysosome membrane
Parent terms: is a lytic vacuole membrane; part of lysosome
Child terms with annotated genes: azurophil granule membrane (58); endolysosome membrane (20); lysosomal proton-transporting V-type ATPase complex (7); phagolysosome membrane (2); chaperone-mediated autophagy translocation complex (1); cytoplasmic side of lysosomal membrane (15); lumenal side of lysosomal membrane (2); cytolytic granule membrane (5); autolysosome membrane (8); lysosomal HOPS complex (2)
